# PLAG1 (PLAG1 zinc finger)

Organism: Homo sapiens
Source: ChEA3 tissue library, cervix
Content: genes co-expressed with the factor in samples of this tissue

Co-expressed genes (300):
MIGA1, ELOVL6, RP11-288C17.1, CTD-2165H16.3, HMGB3P24, RP11-362F19.2, ZNF385D, CEBPZOS, MEMO1, GLDN, RP11-24B13.2, HTATSF1P1, SHANK1, MYADML, RP11-788M5.3, BCLAF1P2, HABP2, TRIM67, OR2A2, KRT18P36, DNAJB5P1, CT45A8, IRX2, ADAM5, RP11-638L3.4,
CT45A9, FBXL17, ATP5MC2P4, SERAC1, RP5-928E24.4, RNF5P1, ZNF683, GAPDHP68, HMGN1P16, SLC26A4, RPSAP6, CBX3P9, LRRC4C, FOXJ1, ASPRV1, SIX3, RP1-203P18.1, GRIA4, PIGX, CPEB1, KBTBD7, KCNMB4, GPM6B, PDILT, RP11-350G24.2,
GNRHR2P1, RP11-1021N1.1, RP11-820K3.2, PPIL6, DCLRE1C, ITGAD, ZNF792, USP27X, AC091493.1, FKBP9P1, SPATA4, LYPD4, RP11-29H23.5, CTD-2062F14.2, NOVA1, MTX1LP, CD3G, F8A2, ABC7-42418200C9.1, RPS3AP46, CDKL1, FAM124A, IL1RAPL1, MS4A10, ADRB1,
RP11-475E11.9, GCM1, STK31, DOK2, PAK5, ENPP1, TBR1, AC013470.6, CELF5, USF1, NIFKP4, AC083899.1, PAX5, RP11-266L9.1, RPS2P45, RAB12, RPL7AP66, ZNF66, MYO3B, BTBD7P1, AC008686.1, TPI1P1, AC005086.2, GDF5, SPMIP5,
PCDHGB6, CTD-2521M24.13, RP11-717K11.2, GNPTAB, GLRA1, KLHDC1, SLC25A48, CCNC, ABC13-48559800H2.1, LMO3, FAM149A, ARHGAP44, CDH4, OPRK1, RP11-325O24.5, MIX23, LLNLF-187D8.1, NUDT4B, NUDT4P2, ZNF514, GNG3, UBTFL11, ZNF286B, RBM43, RNF122,
KLK2, ITPRIPL1, BAG4, AC002310.17, SRGAP2B, AMER3, NKX3-1, RND2, CACNA1E, FAM234B, RAB33B, GPR35, TCEANC, RIMKLBP1, ZNF284, TLK1, ELAVL3, RP4-569D19.5, POU2F3, RND1, HNF1B, IPO8P1, MIR9-1HG, ADAMTS18, ANKRD13D,
ICA1L, NEUROD1, RP11-154D6.2, KLK7, AC074141.3, NTNG2, SYCE1L, SARDH, PAN3, ZNF333, DAPL1, PSG2, CALHM1, DPF3, RP11-451G4.2, CACNA1D, RP11-349N19.2, FAM27E3, NOVA2, LIN52, FOXB1, ZNF570, ME2, LDAF1, AC000367.1,
MED15P9, EMCN, RP1-34L19.1, ZNF483, FAM76A, ANKS4B, PPARA, SHROOM1, DPP6, RHD, LRRC19, HMGN1P14, TSPOAP1, KLHL30, BCL10, LRRC37A, PPIAL4G, TBPL1, PRR15L, ZNF285, BTN3A2, PDE11A, SYCP3, MS4A4E, BROX,
KB-1980E6.2, RIPPLY3, KCNT1, GPLD1, ASGR1, CT55, AC004386.4, CH507-9B2.1, SLC22A2, CTD-3105H18.18, RP11-483G21.3, SLC60A2P1, FOXP2, SLC35F1, CDH7, SLC41A2, POPDC2, SH3GL3, RP5-994D16.11, AFMID, ROR1, CCL26, ZSWIM1, SNAPC3, DNAH2,
FAM110D, IFT81, DOK7, OR8B7P, NMD3, CCNDBP1, ITFG1, PMF1-BGLAP, ZCCHC4, C9orf78, ATP8A2, SLC18A1, SRL, SHOX, CACNA1A, DAW1, RAB3B, FAM171B, ZC2HC1C, MIXL1, DLX6, ANKS1B, RP11-628J14.1, RP11-484L7.1, LRAT,
GSDMA, LRRC27, CDC42SE1, SLC36A3, ZNF688, ZBTB20, GBP1P1, KLHL34, WBP2NL, AC006509.7, PODNL1, THRB, MOGAT3, GSG1L, EMX2, NOX4, RAB2B, DPY19L1P1, ZSCAN4, PPP3CA, C16orf54, RP11-345J4.3, SLC35G5, HSD17B7P2, RSPH10B2,
U2AF1L4, BICC1, PRCP, ODAD3, CEP41, MUC17, MOV10L1, ADNP, SLITRK4, C22orf46P, DHRS1, MPZL3, SCUBE1, DOK1, CRPPA, RP11-354K4.1, CELF4, ZNF280B, TIPE1, SAMD12, CNDP1, SCRG1, SLC30A7, CTC1, MSX1
